Gene set: cornified envelope
Organism: Homo sapiens
Source: Harmonizome dataset GO Cellular Component Annotations 2023
Set type: cellular component
Association: gene-cellular component associations from curated gene annotations
Measurement: association by literature curation
A type of plasma membrane that has been modified through addition of distinct intracellular and extracellular components, including ceramide, found in cornifying epithelial cells (corneocytes). (Gene Ontology, GO_0001533)
Link: http://amigo.geneontology.org/amigo/term/GO:0001533

Genes (42):
- DSG1 (desmoglein 1)
- CDSN (corneodesmosin)
- FLG2 (filaggrin 2)
- TGM1 (transglutaminase 1)
- EVPL (envoplakin)
- HRNR (hornerin)
- SPRR2E (small proline rich protein 2E)
- SPRR1B (small proline rich protein 1B)
- JUP (junction plakoglobin)
- PKP3 (plakophilin 3)
- LORICRIN (loricrin cornified envelope precursor protein)
- DSC1 (desmocollin 1)
- SPRR2G (small proline rich protein 2G)
- KAZN (kazrin, periplakin interacting protein)
- SPRR1A (small proline rich protein 1A)
- KRT2 (keratin 2)
- RPTN (repetin)
- IVL (involucrin)
- SPRR2F (small proline rich protein 2F)
- DSG2 (desmoglein 2)
- PPL (periplakin)
- LCE1D (late cornified envelope 1D)
- SPRR2B (small proline rich protein 2B)
- PKP4 (plakophilin 4)
- FGFR1 (fibroblast growth factor receptor 1)
- PKP2 (plakophilin 2)
- KRT1 (keratin 1)
- DSP (desmoplakin)
- SPRR2A (small proline rich protein 2A)
- SPRR3 (small proline rich protein 3)
- DSG3 (desmoglein 3)
- CSTA (cystatin A)
- PKP1 (plakophilin 1)
- ANXA1 (annexin A1)
- SPRR2D (small proline rich protein 2D)
- TCHH (trichohyalin)
- DSC2 (desmocollin 2)
- DSG4 (desmoglein 4)
- SCEL (sciellin)
- PI3 (peptidase inhibitor 3)
- CNFN (cornifelin)
- KRT10 (keratin 10)
